# mitochondrial fusion (GO:0008053)

Organism: Mus musculus
Source: miEAA, GO Annotations indirect mature

microRNAs (54):
- mmu-miR-208b-3p
- mmu-miR-297a-5p
- mmu-miR-34b-5p
- mmu-miR-324-3p
- mmu-miR-339-5p
- mmu-miR-3110-5p
- mmu-miR-3085-3p
- mmu-miR-23a-3p
- mmu-miR-3067-5p
- mmu-miR-3470b
- mmu-miR-362-5p
- mmu-miR-29c-3p
- mmu-miR-30e-5p
- mmu-miR-344f-3p
- mmu-miR-758-3p
- mmu-miR-1251-5p
- mmu-miR-223-3p
- mmu-miR-129-2-3p
- mmu-miR-292a-5p
- mmu-miR-1933-5p
- mmu-miR-345-3p
- mmu-miR-10b-5p
- mmu-miR-29a-3p
- mmu-miR-10a-5p
- mmu-miR-467a-5p
- mmu-miR-3102-3p
- mmu-miR-767
- mmu-miR-129-1-3p
- mmu-miR-27a-3p
- mmu-miR-129-5p
- mmu-miR-499-5p
- mmu-miR-136-5p
- mmu-miR-17-5p
- mmu-miR-290a-5p
- mmu-miR-29b-3p
- mmu-miR-335-3p
- mmu-miR-155-5p
- mmu-miR-340-5p
- mmu-miR-1906
- mmu-miR-208a-3p
- mmu-miR-181a-5p
- mmu-miR-1896
- mmu-miR-29a-5p
- mmu-miR-451a
- mmu-miR-669d-5p
- mmu-miR-425-5p
- mmu-miR-3087-3p
- mmu-miR-3064-5p
- mmu-miR-874-3p
- mmu-miR-7b-5p
- mmu-miR-706
- mmu-miR-125b-5p
- mmu-miR-5125
- mmu-miR-1199-5p
